NR2F2 (nuclear receptor subfamily 2 group F member 2) (part 5 of 8)
Homo sapiens, GTRD 20.06

Method: at least one ChIP-seq meta-cluster of the factor in the promoter, -1000 to +100 bp from the transcription start site

Bound genes, continued:
RPL18P12, RPL26P20, DOCK8, IGSF23, CIP2A, NAP1L4, DDAH1, TBC1D9B, PIGS, MYL5, ENSG00000279048, ZNF324B, AC144450.1, CAP2, FNIP1, TTC6, AC020891.3, LY75-CD302, AC243571.2, PARD6A, LINC00629, ENSG00000262879, SLC9A7, AC096586.2, MMS22L,
ENSG00000256248, AC124045.1, ARL5A, ZNF765, HSD17B7, IQSEC3P3, STON1, MIR6089, SULF1, UBAP2, AGR3, RNF183, ENSG00000261915, MILIP, LOC100506235, MIR4671, ZSCAN21, SEPTIN10, ENSG00000234928, RITA1, BTBD3, NIFK-AS1, PAFAH1B3, INSR, MAPK14,
LOC100420214, ATP5MF-PTCD1, LINC02532, ENSG00000230444, LILRA2, EIF4G3, ENSG00000251249, XG, ENSG00000273734, AC137590.1, B4GAT1-DT, LINC01671, GPR108, ENSG00000220643, CDC25C, RIC1, MRPL41, CASC9, ENSG00000270618, RSPO3, ENSG00000250662, AC099508.2, CDCA7L, DCTPP1, PNPLA4,
LNCHR1, TMEM163, MIIP, ENSG00000270612, PRPF18, MIR5093, SASS6, LOC124904806, R3HDM1, KIAA1328P1, PRMT2, ANTXRL, CENPB, ERC2, LINC00994, KAZALD1, ZNF562, PRPS1, AC012409.1, PDCD10, ENSG00000230690, ENSG00000260851, IMP4, KANSL3, DLX6,
ANKRD42-DT, AP000873.3, ZNF551, CEBPB, IRAK1BP1, ELAVL3, INSL6, PRRC2C, TBPL1, ENSG00000169084, GLG1, TMEM143, TBC1D14, FGF21, ARRDC4, NAA25, STAT2, AC016738.1, LRRC8C-DT, LHCGR, LHFPL7, AL132855.1, PMS2CL, LOC124903031, FAM20A,
NSMAF, ADAMTSL2, SMIM20, CNPY3, LRIG1, HEATR6, AC245140.1, AP001476.1, HACL2, ATP11B, CTPS2, PTPN2, INPP1, ENSG00000255432, ENSG00000243802, SNCB, ITPR2, TTYH2, SNX5P1, UBE2D4, ZFAND3, GOSR2, DOK6, RPL23AP79, SAPCD2,
DDAH2, CLDN12, ARID4A, SCAMP1, PPIE, ENSG00000198106, IFT140, TPM2, LOC124900269, ENSG00000276576, LINC02052, HRAS, MPZL1, AC003102.1, LOC105375743, ENSG00000188460, PLPP3, TMEM259, CCDC80, H2BC8, FANCG, ZNF730, PTPN6, AL355803.1, AL137798.1,
AGPS-DT, AL080317.1, HAVCR1, PGBD4, RNA5SP532, LY75, ENSG00000269806, CABIN1, TBC1D24, CDT1, CYCSP52, CC2D1B, MATN2, DNAAF5, NOTUM, NAT16, ENSG00000255144, RRP7A, BTG2-DT, LSM1, ENSG00000224043, ENSG00000231711, CEACAM16-AS1, KCNAB2, AL360012.1,
SPOCK1, PRDX4, CTDP1-DT, ENSG00000228536, ENSG00000232457, LOC124903629, RAPGEF2, DCLRE1C, ZC3H12D, AC078850.2, RALA, SLC3A1, ENSG00000277718, MIR95, TMEM121, MTIF2, AC246785.3, FKBP4, AC078880.4, ENSG00000245468, NAV2-AS4, LINC02684, WDR35, MUTYH, TRIT1,
UBALD1, AC138811.1, SLC31A1, ZSWIM6, CYGB, MTPAP, RWDD1, RN7SL577P, FDX2, ERCC1, MAN1B1, LOC124905171, CETN3, AL035252.3, CCSER1, DOK5, XKR5, PRKAR1B, ENSG00000261588, ZNF568, ATF7IP, DRC8, DNAJC6, MDFI, ENSG00000256196,
MATN1, ZNF350, CATSPER2, MIR185, LINC00881, LINC01656, TSPAN5, ACTG1P25, EXOC3, ENSG00000277013, UBALD2, PACC1, LRR1, ENSG00000280163, KIAA2012, AC027449.1, AGO1, SKA2, WFIKKN1, BORCS7, PAXIP1, ALDH5A1, LRRC40, QPCTL, MT-TR,
PIGK, ZNF14, PLCXD2, ENSG00000225726, B3GALT5-AS1, IRX2, TIMM17A, PRKCQ, LRIF1, LOC101929269, LFNG, TSPAN14, IHH, MIGA1, MRPL53, WDR11, CDKN2AIP, AL449266.1, KIF26B-AS1, SCMH1, MCU, CNOT1, AC108134.3, S100A1, ACTL6B,
AC108751.4, SORCS1, KCNB2, AC069503.1, LY6G5C, MAMDC2, LOC105376060, REXO5, LINC02028, ENSG00000255222, CACTIN-AS1, BBS9, ENSG00000272967, MTIF3, ENSG00000228323, ENSG00000280177, HNRNPM, GPR26, FHDC1, HORMAD2-AS1, ENSG00000240429, LCA5, XKR7, AC136628.1, AIM2,
RNASEH2C, ZNF408, PDGFA, USP32, PCBP2, ENSG00000259171, GSX2, KCNK6, ENSG00000233672, ITGAEP1, DCAF16, DBT, AC125494.1, ZBTB42, ADNP2, CRPPA-AS1, KCNA1, ENSG00000279063, ENSG00000283430, AFF1, ENSG00000231004, VN1R71P, ENSG00000253603, TMIE, RNA5SP396,
PDZD4, AC015912.3, ROBO3, GBA2, MIR124-1HG, DMAC2L, PIGO-AS1, R3HCC1, ADM, ENSG00000281010, ENSG00000214077, F10, UQCC3, ENSG00000268614, LOC442427, RPL21P81, NAA35, TRAJ9, ENSG00000253981, AC009309.1, BAP1, NMI, COMT, ELP4, MOB3A,
IGF2BP2, DENND6B, SDK1, FGF2, TUB-AS1, GOLGA8B, ASB6, DIS3L2, MRPS30, CLEC9A, KIF19, ABRAXAS2, MDM2, TAFA5, ENSG00000246334, HOXA4, ENSG00000233542, HLCS-AS1, MAFA, ENSG00000260213, OGA, CCNO-DT, FAM149B1, RPS23P10, ENSG00000235964,
KRT15, ENSG00000267282, ENSG00000214455, TIMMDC1, CAPN10, PQBP1, ALG1L9P, AGBL5-AS1, PPP1R2, ASPHD2, ARHGAP11A, INTS11, AC034229.2, ENPP1, AC005323.1, PLOD2, ATOSA, ENSG00000206417, DHRS13, PRKAB1-AS1, ENSG00000214369, MIR4457, H1-4, AC005757.1, XIRP1,
RIMS4, AC099541.1, CMTM7, AC079075.1, ENSG00000280216, ANKFN1, EMILIN2, AGK-DT, MAB21L4, RCCD1, ZNF189, TLCD2, NOP53, ENSG00000256176, ENSG00000231909, SH3GLB1, IFT38, DCBLD2, DUSP7, IKBKG, AC007993.2, UNC119, SLC44A4, ENSG00000267261, PFDN5,
ZMIZ2, AC007193.1, ENSG00000237436, ZFAT, AKAP12, LINC00454, AP001453.1, MBTD1, FAM181B, P2RY1, PCDH7, GLRX5P3, SLC8A1, RGS16, CREB1, VANGL1, SCCPDH, POLA1, AC245036.5, SDSL, DNASE1L1, ANKRD55-AS1, ENTREP1, CHGA, BHLHA15,
PARP1P1, CITED1, HMGN4, ARMC5, LINC00222, NDUFS8, ENSG00000270177, TRABD, ORC1, ENHO, ENSG00000226212, CDYL2, TTPAL, EFCAB10-AS1, STAU2-AS1, AC006357.1, ADAT1, LOC124900265, AC009831.1, ENSG00000258881, COX4I1, CEP89, DOCK1, MSRB1, MAU2,
PHAF1, LOC124906143, ADCY4, PPARG, CGGBP1, SLC27A5, DGKE, SULT1A2, KDM1B, ENSG00000124224, FHOD3, STT3A, ADAM19, AC026495.1, SOCS3-DT, RPS10P10, UBL4A, NHLRC3, TONSL, AC113189.1, ZMYM5, TRAM2-AS1, GOT2P3, HPRT1, LOC100129554,
NOL8, CYP2D6, DNPEP-AS1, BSG, SPMIP10, ZNF594-DT, AC079305.3, AC005013.1, GPM6B, TH2LCRR, F8, THAP3, MAP3K11, PELO, SDAD1, HSD11B1-AS1, FTH1P25, AC005606.2, SQSTM1, SNORD4A, RNU7-183P, FBXO27, ELP2, TEX30, PPM1L,
SEZ6L2, RGS10, ENSG00000279180, STK40, GARNL3, FBXO31, PRSS23, GLP1R, INHBC, VSIR, DDIAS, CRELD1, ENSG00000283321, ZNF475, DSEL-AS1, RPS2P51, LINC01409, RPL10, ENSG00000265031, ENSG00000183688, BRF1, ATP6V0A4, RN7SL372P, TGFBRAP1, TARID,
MSC-AS1, UAP1, SLFN5, BUD23, MAGI2, MAML1, BTD, NMD3, FFAR3, ENSG00000223498, PLGRKT, LINC03146, PI4K2A, RNU4-74P, RPL31, RNU6-942P, RIPOR2, SHC1, SMG5, ZBTB2, AARS1, SMNDC1, RN7SL752P, MPHOSPH10, RPUSD3,
ENSG00000229766, TROAP, SLC35D4, ENSG00000258565, ENSG00000257433, AL691432.2, CTPS1, PRECSIT, LDLR, ZBED11, ENSG00000227175, TSTD3, SPR, FRK, ENSG00000231802, AL139246.4, EIF4G1, FLT1, PXN-AS1, MT-RNR1, ZNF286A, PDE11A, OR6C75, DHRS7, WDR45,
MAP2K3, STX4, ENSG00000258256, CALHM1, TLL2, RNA5SP528, PDCL, PRH1, RAB17-DT, TMT1B, EIF4E2, DRAP1, TMEM119, MRPS2, ELOBP1, ADRA1B, TDO2, XPO4, SUCLA2, RBM26-AS1, EOLA1, CCDC7, DHX16, AL158152.2, AC006026.3,
AC008738.7, HGD, LOC124900430, NUSAP1, MTUS1, PTPN21, ENSG00000226268, ITGA10, UBA7, TBX21, NEUROG3, SDHAF2, NDUFAF3, UNC93B1, SERPINB9, ENSG00000203321, MTRF1L, CUX2, ENSG00000249846, AC012150.1, MTAP, RARS1, AGPAT4-IT1, FAM209A, RNU6-927P,
DDX19A, AC110792.2, NCAPD2, TCAIM, AJ009632.2, ATXN3, DNAJC25-GNG10, TTC39C-AS1, MAP1LC3A, CLUL1, GGH, AL160291.1, FOXP1-AS1, RAB18, EOLA1-DT, LOC105372430, GNG4, ENSG00000236153, TEN1-CDK3, ENSG00000272692, PTPRZ1, SLC33A1, CHRM3, AL589765.2, FBXO48,
TCEA1, SNORD13, S100Z, AL513523.4, HTT, ENSG00000259692, LINC00639, AC004233.1, GPS1, AC093732.2, ENSG00000254333, EMILIN1, ENSG00000235021, LOC105369147, GRID1, CHST2, CMAS, LOC124901856, KNTC1, KCNIP3, SZT2, MTCO1P17, ITIH1, LINC03107, CLN6,
AC233728.1, CSGALNACT1, EP300, ELF1, ECH1, AL359091.5, AL445430.2, ANKRD20A11P, AC027243.1, ENSG00000204872, LHX9, ENSG00000225292, ENSG00000276089, PPID, SESN1, SLC30A6, RNU6-242P, STRADA, ENSG00000269253, ENSG00000253552, TOP2B, ENSG00000227634, RN7SKP258, MIR4251, MRPL58,
LOC100128770, MT3, BTBD10, ENSG00000267375, ENSG00000270578, TRIM44, N4BP2L2, ROBO1, ZNF586, ENO2, ENSG00000239783, AL772202.1, ENSG00000277444, TMA7, IVNS1ABP, BX323046.1, ENSG00000239556, NDUFAB1, MIR200C, VN1R103P, SPATC1, RNU6ATAC32P, NBPF25P, ENSG00000241211, SLC9A6,
ACTN2, ENSG00000231184, SLC9A5, RNU6-1080P, VEZT, C1QTNF5, RALYL, IRF1, PRICKLE2-DT, ATP5MJ, CLCN1, ENSG00000280249, IGLV2-18, DDX54, RETREG1, DENND2D, COMMD1, LOC107984970, BATF, AL031848.1, SHISA2, KNDC1, ENSG00000268889, PARP10, DMKN,
NEURL3, LINC02846, DPPA5, ARNT2-DT, TANGO6, TK2, GLIPR1L2, POLR3E, PABIR1, FUT1, RETSAT, ENSG00000256632, MAT2B, PRH1-PRR4, THAP12, CHDH, AC010551.1, ZKSCAN5, LINC02210, GINS3, KCNA2, BRF2, RNF222, PTGES2-DT, ENSG00000234699,
EPAS1, ENSG00000232273, ID2-AS1, PLBD1-AS1, DISP1, SNORA77B, CD6, LSM8, LEP, YIPF4, ENSG00000232599, AC010451.2, ENSG00000244573, ING5, ENSG00000274934, LOC124905068, TMEM171, LEMD3, MON2-AS1, ENSG00000225238, GMNN, OGT, AC106739.1, TOM1L2, CDRT4,
ENSG00000245768, LOC124903101, FEZF1-AS1, AC004771.3, TCIM, RNASEH1, CRYBA1, CFAP20DC, MIR3646, AC108868.2, AFF3, ENSG00000232238, RNA5SP308, LINC02139, MED29, SRRM3, KANSL1-AS1, ENSG00000228665, ITSN1, PRIMPOL, LOC124907890, AC009269.5, LINC00424, ARPP19, PIH1D1,
VARS1, DHFR, DNAJC16, ENSG00000256206, FSTL5-AS1, TTC38, ZDHHC11, GTF3C3, TADA1, ENSG00000248568, SEC31A, LINC02174, KLHDC8A, RPLP0P2, LDHB, ATXN7L3-AS1, RNVU1-21, PPP1R18, CEP76, GNB3, OSBPL10, EGF, LBX1, NAPSB, METTL25,
ZNF232, ENSG00000228043, HSF2, CCDC82, STPG2, HAUS5, PIP4P1, S100A2, PAPLN, TMEM35B, B3GALT9, RSPH3, VN1R5, AHNAK, RMI2, MIR5693, AL355075.3, RPS29P19, LINC02145, CCDC93, LTBR, AC110921.1, AL355314.1, ENSG00000283403, LOC124900492,
LSM14A, ENSG00000283529, CR1L, MGAT5B, SEPTIN7, AP005136.3, C12orf76, ATAD3A, ENSG00000219491, BHLHE40, MPND, ZNF233, MAN2C1, ENSG00000261235, WASH6P, ENSG00000266969, PPIAP10, BDNF-AS, HOXD8, TBC1D5, PSMC2, ENSG00000234026, FAM174C, STAM-DT, PCCB,
DNAAF1, ENSG00000258959, ZBTB40, POGK, CCDC86P2, TMEM134, HDAC11, ZNF580, ADAMTS7P4, ENSG00000243995, RPS6KB2, CFAP58-DT, ENSG00000260317, C10orf88, PHF21B, JADE3, CCT2, DLG5, Z97353.2, AL352955.1, RAB3D, ENSG00000254088, ENSG00000235113, LMNTD2, TMEM222,
ZNF136, ENSG00000272645, LARGE2, TDP2, TRAV7, AL355472.2, ENSG00000254755, GGCT, TBC1D3P1-DHX40P1, AC020978.1, ZNF630, ABCE1, CAPN15, PPP1R9A, ENSG00000226553, PRUNE2, ENSG00000229457, IK, SP6, KCNQ4, IL7R, ANO6, RNU6-826P, UHRF1, AAR2,
PPP4R3B, LOC124906377, PSMB6, RPL18, PDLIM4, AC103952.1, NAMPT-AS1, MIR4664, FKBP1B, NCOA7-AS1, GARS1, ENSG00000231154, SRL, LOC124902568, NELFB, ENSG00000231471, FANK1-AS1, BZW2, STX10, GNA12, LOC124900431, STIMATE-MUSTN1, PMEPA1, UBE2V1, ACOXL,
TUBD1, CELSR1, LOC107985222, ENSG00000280132, ZNF683, ENSG00000260247, PLA2G6, ASB18, ZNF341, ENSG00000251322, SAMD3, PHOX2A, AC244517.4, PGM1, TGIF2-RAB5IF, RASSF7, CMTR1, MFSD2B, HACL1, AAAS, SERINC3, RN7SKP183, PEAK3, CEBPA-DT, SLC35F2,
TCERG1, TUBB6, RN7SKP4, OGFR-AS1, OR7E14P, GUSBP11, TMEM183AP5, ENSG00000241721, BACE2, IQANK1, NGFR, APIP, LINC00351, SPHKAP, LHB, MICOS10-DT, TOMM6, MPZL2, DBR1, CRIP1P1, MS4A3, TULP4, ENSG00000243027, ZUP1, ACOT12,
FBXO28, NCKAP5-AS2, RNU6ATAC39P, ZNF207, CRACDL, ZBED8, SOCS2, ZCRB1, TAPT1-AS1, PPP5D1P, AK2, DCST2, ASTILCS, AC026691.1, CFAP65, ENSG00000205534, AC083843.2, RIPPLY2, ENSG00000228225, TRAV13-2, RNFT2, HRGP1, TRIM46, ZNF25, EPB41L3,
RTKN, AL356309.2, LOC100422188, IAH1, ZNF652-AS1, RPL13A, AC011479.3, SCO1, RPA2, EPG5, XIAPP1, TGFB1, MACF1, ESAM, PRR23A, ENSG00000249175, ENSG00000279114, ZCWPW1, GKN1, MAGI2-AS3, ENSG00000260338, MIR23A, DEDD2, UROC1, VOPP1,
CFAP119, LRRC70, NTHL1, ENSG00000225741, ABCA11P, TYMP, FOCAD-AS1, CFLAR, ZNF714, ENSG00000270313, SPATA46, SFMBT2, SIVA1, HOXA13, OSBPL11, DEUP1, ENSG00000283010, TMSB4XP4, CEP120, SPON2, LHFPL5, DDX51, ZFYVE28, PEX5, ENSG00000231027,
GSTP1, KCNQ2, C1orf21, TMEM132E-DT, MAP3K13, TRPM1, HSPB2, LOC388248, AC021549.1, WDR25, AC002094.4, ETV5, AL392172.1, TMEM183A, CASK, AGTR1, PLEKHG4B, RPRM, AC027644.3, ARAP3, PLCG1, WDR5B-DT, SEPHS2, AL355001.2, MIR1251,
TOX4P1, PPP3CC, ADRA1D, ABCC13, YIPF2, ENSG00000249312, TOLLIP, LOC105372738, RAE1, RNU6-710P, CNPY4, TEPSIN, LRP6, FAR1, GRK5, REST, ENSG00000250574, MIER2, RANBP3, MIR1208, ENSG00000188223, LOC101928450, ZNF337-AS1, ENSG00000279358, CT45A1,
AC097639.1, AMPD1, RNU6-391P, CATSPERE, ZDHHC2, RAC3, ATL1, MYO1C, ENSG00000259357, AHSP, FYRD1, DAO, EBNA1BP2, AL161668.4, PPP1R3E, AK5, AC008608.2, ENSG00000276294, WASHC2A, LOC124900439, ZCCHC4, LINC00622, ARSA, AL365356.1, IQCF1,
FHIP1A, CDR2, ENSG00000226843, ENSG00000244879, MINCR, ENSG00000276116, NTNG1, CLSTN2, RNA5SP194, AC245014.1, SP2, SLC35G1, AL354707.1, PIK3CA, ENSG00000259115, RNU5A-1, DCHS1, ENSG00000230530, AC004053.1, PRSS27, ENSG00000244239, CNRIP1, VMP1, GDF15, UNC45A,
ZNF566-AS1, DTL, ZNF295-AS1, OFD1P17, IKZF4, MACIR, HSPA9, TRIM28, ENSG00000234076, SCARNA20, MARCHF9, GFPT2, ENSG00000226200, NADK, ENSG00000234297, STING1, CHD7, MIR548AW, LRP4, HS1BP3-IT1, RTL6, MED6, QTMAN, AC008551.1, AC079305.1,
ATP8B1-AS1, DKKL1, LINC01003, GNG10, ENSG00000273612, ENSG00000260905, ATXN2L, ENSG00000261553, SETMAR, OBSCN, PLAGL1, MTDH, PABPC1L, MIR4300HG, ENSG00000225522, PDXDC2P, NDUFA10, RBBP4, AP1M2, GTF2H3, FAM174A-DT, HS1BP3, BPTF, MED19, TEF,
HSPA14, MASP1, LINC00240, CDK7, ERCC6L2, AC118755.2, TACC3, TMEM105, BBS7-DT, ENSG00000273472, ENSG00000229715, TSNAX, CPLX1, CORO6, ENSG00000261002, MBD4, MICB, LRP1, AL160411.1, SPOUT1, MPDZ, BAG1, FAM222A-AS1, NOL4, AC020931.1,
CACNA1S, DCAF17, AC016598.1, CTSC, TSPAN33, C17orf47, DRAM2, ENSG00000264070, ENSG00000241035, SCGN, NPTX1, RAB5IF, TREX1, ENSG00000215448, G2E3, ENSG00000214646, MAOA, ENSG00000226912, LINC02577, PPP1R27, ENSG00000226013, MIR3649, AC007389.5, LINC02772, KCNJ2-AS1,
ACER3, AL365436.2, AC099521.1, AL390774.2, LSS, AC005703.1, OTULIN-DT, LOC105370777, DNAH9, MIR4663, PART1, ENSG00000276210, TAB2, BCL6, COPG2, SACK1E, GLRB, EPS8L2, TRIM59, DNM3, ENSG00000260186, LOXL1, ENSG00000281267, ORMDL2, TMEM273,
DIS3L, ZCCHC7, SPSB3, FAXDC2, TTC5, LINC02880, POLG2, WTAP, ENSG00000270673, STN1, RNF167, COL9A3, VILL, DMRTA2, SLC9A8, AC100791.2, IRF3, ENSG00000254944, ACP7, ENSG00000269145, RNU6-180P, RXYLT1, GUCA2A, GCM1, KLF16,
ENSG00000232063, AC243547.2, CPLANE2, AL592164.1, ZNF664, SS18, S100A6, MRGPRE, MLLT3, ENSG00000273269, EPB41, SSH2, TET3, LITAF, KLHL17, AL133299.1, ELAC2, ANKMY1, MYMX, KCNK3, FGFR3, LCMT1-AS2, ENSG00000225730, LRRC37A6P, ESYT2,
FAM162A, ENOPH1, RPL36A-HNRNPH2, SNORA73, AGR2, CDK2, ZNF618, INMT, RTL10, ENSG00000218868, ENSG00000230457, PLEKHH3, RNF128, AC233992.3, KANK2, AC009403.2, ZZZ3, PGGT1B, DKK1, ENSG00000269307, ENSG00000271894, ENSG00000228184, FAM86GP, TASOR, SAMD12,
GSDMA, CLDN22, AC037487.2, MIR6874, LSM14B, ENSG00000258993, NACA, CAND2, ZBTB34, RNF31, UBXN4, TCEANC, MEA1, S100A3, TRIM62, ANKRD13B, HOXA3, MON1B, SURF4, MYO3B, AC107294.1, GFPT1, ZC3H11A, FBRS, VPS53,
NTRK3, SLC17A5, AC004832.4, LOC105370921, DNALI1, TNFSF13, CDK14, COPB2-DT, P2RX5, ENSG00000273340, LINC02464, ENSG00000235494, C1orf52, VASH1, RMND5B, PLXNA2, ENSG00000280020, PTPRT-DT, INHA, MIR3153, ENSG00000215482, CTCF, RNU5A-3P, THNSL2, AC011484.1,
ENSG00000268575, HYCC2, AC009093.4, STAT1, SPEM1, DOCK11, AC124066.1, AKAP5, TTYH1, FMNL1-AS1, TEDC2-AS1, MED30, TMEM167B-DT, UNCX, ITGA9-AS1, AC008992.1, CCZ1P1, ENSG00000250599, VTA1, ANHX, LINC02753, CKS2, LINC01523, RGS22, ULBP1,
IBA57, CELF1, EYA2, FGF1, ARL4A, TICAM2, LOC102724877, TFAP2A, ENSG00000236200, AC017100.1, ENSG00000254811, MGAT5, LIN37, JPX, ZC3H15, NID1, RPL36P19, BMI1P1, ENSG00000253257, QRSL1, GMCL1P2, SYNGAP1, AC131649.1, ERCC4, EPOR,
CDK6, HRG, ENSG00000270344, SMARCE1, LOC105373974, RAB3GAP1, KCNJ14, ENSG00000279446, FBL, ENSG00000258154, DTX3L, EDNRB, SAP130, SBNO1-AS1, ATP5IF1, RSU1, PPP1R1B, NRBF2, ASB13, ESRRA, AC012668.2, PROSER2-AS1, PRPF31, ENSG00000225774, S100A14,
NRBP2, INF2, ENSG00000259661, PSMD14, MTR, RNU6-490P, CT45A10, PGPEP1, PFKFB1, APEH, MPPE1, NR2C2, TAOK1, ENSG00000250645, ADGRF3, OGFRL1, AL512506.1, RPL7L1P8, SLC66A2P2, ERBB2, ADAMTS18, RPL37AP2, ZNF740, KRTAP2-4, KLC2,
ENSG00000283138, SEC23IP, ENSG00000279161, PCDHGC3, RPL7AP24, TRAK1, NOXA1, ENSG00000236658, ENSG00000232298, AC104532.2, ENSG00000281501, ENSG00000279879, ENSG00000204584, LINC-PINT, AC007496.2, C16orf95, MICOS13, AC079174.1, AC008738.5, MEAK7, CISTR, NRSN2, WDR70P1, LOC105373346, PTPN12,
ENSG00000226386, RN7SL431P, ENSG00000224333, MTA2, CHST11, IL13, GYS1, RNA5SP277, LINC02166, HECW2-AS1, IDUA, GYPA, PREX1, CDK5RAP3, GIPR, CLK3, OVCH1, ENSG00000268279, ERC1, ENSG00000228305, DNMT3B, CRIPTO, ZSCAN25, ACTR3, ENSG00000227671,
LINC02074, DCTN2, ENSG00000244676, ENSG00000253821, ENSG00000219039, LAMTOR3, LOC729654, ADIPOR2, ETV3L, LOC100420583, AC104564.3, TRIO, ENSG00000175741, AL160006.1, ST6GAL1, ENSG00000181741, AL157831.2, OTX1, P3H2, MAPRE2, RRS1, BAHD1, MAGI1, NUP54, RBMX2P1,
KLK11, DGKQ, DDX11-AS1, RNU6-146P, SAP30, NR1H3, RPL24, TMEM72-AS1, ENSG00000273674, PAQR3, ICAM1, APOBEC3H, HGS, CERCAM, CFAP61, ERVK3-1, ZNF678, NXPH3, PEX13, ENSG00000274259, SOCS4, TMEM97P1, S1PR3, AC091133.3, LINC00028,
ZNF610, MATK, NUDCD1, MEIS3P2, KLF17P2, CRYBG2, ENSG00000245970, EVL, RRM2B, FKRP, ILKAP, EN1, LRRC75B, ENSG00000263312, AC004895.1, ENSG00000228293, PCDH1, RIF1, RN7SL140P, ENSG00000250162, AXL, AC004706.1, ENSG00000279606, GSEC, NUDT16-DT,
MIR4530, FRS3, SLC4A1AP, SNORD114-31, B4GALT3, PRPF39-DT, MFHAS1, POLR3GL, ENSG00000229115, HEMGN, GBA1LP, TMC5-AS1, GRINA, SLC41A2, TBC1D22B, CFAP210, MAK16, SMPDL3A, ZMAT2, ZNF446, NRP1, SCML2, RELB, ULK1, ENSG00000227773,
TDRD5, CPNE1, ZNF668, PNPLA1, MAEA, RNPEP, ATXN2, PLK5, EPHA2, AC133550.3, ENSG00000272170, PUM2, IL10RA, ANO10, ENSG00000249490, KHNYN, RRM1, MDC1, ENSG00000269761, BIVM, RHBDF2, LOC101927993, LINC01482, SEMA3B, ENSG00000177173,
BEAN1, SNORD13P3, ENSG00000234771, SLAMF9, SNORA24, ENSG00000267432, LRIG2, RPAP3, NECTIN4, HACD3, ATP6V1B1-AS1, ZNF407-AS1, S100A16, NGEF, AOX2P, ERLNC1, GUCD1, ANKRD36, XRRA1, FNDC4, STOX2, MIR150, AURKC, KIF12, KCNC4-DT,
COXFA4, SYCN, TANAR, GNMT, RNU6ATAC36P, LOC124901355, GIHCG, CCDC194, RPL36AP46, RGL3, FMO3, FZD9, SUPT6H, CNIH3, ATOX1, DNAL1, AARS2, FXYD3, HSPA8, SF3A1, ZNF385A, VSTM2A, ENSG00000261832, ENSG00000203441, TMEM235,
ARHGAP24, MTHFD1, TSPAN19, PPAN, ENSG00000280040, CP, CXCL2, C6, ATOH1, AC009088.3, KNCN, STEAP4, ENSG00000235847, AC106037.3, B4GALT1, TOR4A, MYBPC2, AC009812.3, C11orf86, AEBP1, CRYAB, MIR4472-2, LSM4, DRD2, POLR2E,
SNHG29, ENSG00000279815, OGFR, AL353803.4, NOTO, IYD, TPRA1, PELI1, RPL29P34, OXSR1, AFTPH, OR7C2, AC011815.1, MITD1, ENSG00000217801, ENSG00000231292, ATP2B4, FAM25A, ENSG00000244286, CGB1, RPS3AP34, LOC105373418, PRR19, ATP6V0D1-DT, FAM78A,
SNHG16, ZNF587B, BRD4, AL161729.1, PPP1R13L, ENSG00000230952, ENSG00000267740, HCFC1, LEFTY2, TRIM25, U2AF1L4, IGHVII-78-1, GRID2IP, TACC1, DAB2, GRM1, BRPF1, RN7SL750P, BRICD5, HMGN1P33, TARS3, ENSG00000258900, NDUFV2-AS1, CLNS1A, AC105219.3,
ENSG00000237797, ENSG00000260892, RHCE, SLC35A5, APBB3, NDST3, GAS1RR, ZSCAN4, ENSG00000273142, TIMM10, AC139530.1, AC003688.2, ENSG00000274827, FN1, GRHL3, ENSG00000275875, RPN1, KCNQ3, MIR331, BSCL2, ENSG00000266960, SNF8, PAK1IP1, TSPAN18, BEND3,
LCMT1, MVK, DYM, ACOT4, SNIP1, PCBP1-AS1, SULT2B1, MPDU1, ENSG00000226803, ENSG00000217950, YPEL5, PLCL2, PTGES, LINC02115, NF2, RNF34, SIX1, TEAD2, RPL36AL, ENSG00000255968, TNRC18, GPR75-ASB3, GORASP2, HSPD1P5, AC136475.7,
BCAN, PPME1, BEND2, MINDY1, RP1, CA14, TMEM255A, RHEBL1, WNT1, RPS27L, MUC17, PMAIP1, ENSG00000226419, LOC127814295, C5orf58, LOC645967, RPPH1-2P, CCDC137, CRYGD, PARP1, ENSG00000198948, ZSCAN30, ENSG00000250461, RAB39A, RNU6-633P,
RDH10, AC145285.3, CYP20A1, WDR83, SH2B3, SELPLG, UBE2Q2P1, CCDC152, AC013391.2, UBE2D2, UCA1, TXNDC16, LOC124903372, DHH-AS1, ARFIP2, CSTPP1, RAB11FIP2, RBM47, RPL14, ENSG00000254678, ANPEP, MIR4311, ENSG00000255145, ATP1A3, CDC27,
TMEM154, ANXA9, CATSPERB, SUSD6, ARID1A, TPH2, SSX2IP, CHFR, XBP1, BOLA2P2, ENSG00000269476, LDLRAD2, ZNF696, FBN1, HERC6, LINC01332, ENSG00000250256, ARV1, AC009407.1, UXS1, CEP152, CSDE1, RPL41P2, WHRN, MRAP,
CHMP7, AC010654.1, MZF1, EME2, ENSG00000226226, ENSG00000280675, DLL3, SLC16A1, AC069307.1, ZNF646, ADPRS, RN7SL623P, SERPINA7, PCBD1, HERC2P2, CCR5AS, C7, CUTC, CCM2, DTD1, MIR375, ENC1, ENSG00000233236, LINC01229, INTS10,
CTXND1, MYO7B, PEF1, RPL5P7, ACTG2, CAPN8, ENSG00000256108, BMS1P4, ZNF526, KYNU, TRIM58, AC099066.1, MTCYBP28, HDAC5, GLYATL1, HOXA6, TMEM236, AL157871.6, AC022558.3, AC010401.2, EFNB1, VMAC, GIMAP5, ENSG00000260778, AP003119.1,
PDCD6, GSK3B, ENSG00000261864, AL691403.2, AC100788.1, DST, TMEM170B, HTR6, WAPL, WDR45B, C10orf55, IRX3, SNHG1, NTAN1, CDHR2, MIR126, ENSG00000215477, ZNF195, NIBAN1, BMP2K, SFTPC, ASTN2, LINC02982, SNAI3, DNM1L,
VDAC2, ATAD3B, ARHGAP19-SLIT1, LOC105372990, KCNH3, LINC02226, PLEKHB2, HTATSF1, HSD3BP2, ZNF2, SUPT20H, MIR4289, HERPUD2-AS1, RERE, BAK1, LINC02980, ZNF302, BARHL1, THNSL1, SLC44A1, MOV10L1, TANC1, LIF-AS2, PMP22, C5orf22,
ENSG00000166272, ZNF768, AP002478.2, ENSG00000234627, ENSG00000277129, LMO7-AS1, OSBP2, EZR, COX17, ENSG00000225661, PIK3R2, RPSAP46, MIR541, AC114271.1, ENSG00000260101, ZNF107, AC021491.1, ENSG00000228589, ZNF214, MIR4536-1, RAB2B, ENSG00000260475, ZPBP, ADGRF5P1, NDUFB3,
DVL1, SMIM29-AS1, PDXDC2P-NPIPB14P, ENSG00000258711, SRGAP1, ENSG00000220666, ENSG00000271235, ERICH6-AS1, ENSG00000226604, FABP6, IL40, RAB3B, EGR1, AC027281.1, KIF18B, TLE6, GIGYF2, CASP3, ESRP2, NOVA1-DT, AC091820.2, AL008729.2, FIG4, ZNF572, SHD,
ALG8, OGFOD1, ANGEL2, ENSG00000277694, LRRC15, IL1R2, AL662844.4, SALL2, SPG11, DMXL1, AC096711.2, LRRC46, COPS2, RPS29P22, BMP8A, AOAH, UGGT1, MSMP, CBR3-AS1, C18orf54, TAX1BP3, BEGAIN, AAMDC, KCNN3, RPS6KB1,
RNU2-63P, SNORD114-9, SRSF10, FAM234A, ENSG00000283328, MYLK3, ZNF485, CDHR5, ENSG00000243498, USP25, DEXI, ENSG00000230310, ENSG00000156273, CDH26, GTF3C5, LOC105375610, HEATR5A, KIF3B, TMEM26, CIAO3, GPR137, PRKD2, ENSG00000281937, P3H2-AS1, PKD1L3,
CMTM8, CAD, ROGDI, LINC02593, PLPP4, RAD23BP1, ENSG00000100101, LSG1, RNU7-160P, LOC124900455, CRELD2, MGC12916, CYP2J2, IGHD3-22, SMPD4P2, SYNGR3, H2BC4, CCZ1B, ADAMTS7, FAM86B3P, TOX4, RN7SL341P, JARID2, TNK1, WDFY3-AS2,
COG8, MADCAM1, MAF1, SLC31A2, BX255925.1, RNU4-39P, CD70, AC024681.2, OTUD7B, ENSG00000283368, ASB5, AC092941.1, CIAO1, NORAD, ENSG00000215493, WNT5B, SMIM10L1, AC128709.3, TLCD3A, IL34, RN7SL261P, ENSG00000279617, MSTO1, CDK20, RGS11,
ATP6V1E1, WDR35-DT, CXXC4-AS1, EMC7, GNAZ, EGFL8, AC068189.1, ACTG1P15, AC010551.3, DOCK6, AP001972.1, C19orf38, COL25A1, ENSG00000233885, CHODL, TMEM253, ENSG00000226580, AC084781.2, YBX1, ENSG00000260274, ABCB11, TUBAP10, SNX1, LIAT1, MTHFD2P3,
HMGN3, EFCAB12, EGFLAM, TLK1, ENSG00000244065, AC090115.1, RNF213, GDF10, ENSG00000259498, BARX2, ENSG00000283396, ZNF263, AL357033.3, SOAT2, RNA5SP306, OCA2, MPC1, ADGRD1, AC073283.2, HOMER2, MED15, SLC26A1, ENSG00000258674, TRAV41, MSRB3,
PRKD3-DT, TPRKB, HS6ST3, ZNF853, CGREF1, ZNF800, ITGB6, ENSG00000279611, SIGLEC10, INTS13, ENSG00000283155, SUPT7L, DDA1, AC092295.1, BCL2L2, BIRC6-AS2, DDRGK1, MEX3D, WFDC1, RNU6-317P, IGLL5, ADD1, RCC1L, AL451085.1, NR1D1,
LETR1, ATG4D, FJX1, OSBPL3, SNORD121B, ENSG00000254692, NEURL1B, AC006581.1, ADGRG3, NDST1, ENSG00000229291, PI16, MFAP4, NUDT1, TPD52, ZNF552, ENSG00000215023, CALCA, UCHL1, ENSG00000256904, ENSG00000250622, RICTOR, CCL16, PSMG3-AS1, PIGZ,
USF3, HSPA8P7, FLJ30679, SIGLEC17P, ENSG00000273179, VTRNA1-1, HIF1AN, MYCBP, RPS23, SCAMP1-AS1, FBXO30, PPAN-P2RY11, RNU6-40P, CUL9, ARMC3, CFB, STARD3NL, BCL2, ARX, ENSG00000229625, AC087386.1, PPA1, PIP4K2C, LRFN1, DVL2,
AC026124.2, SCAF4, UMPS, GARIN1B, ZNF543, PM20D1, ZBED4, ENSG00000276678, RWDD3-DT, LIME1, TEN1, HECW1, ENSG00000281348, AC006064.1, LPIN3, LRPPRC, MANSC1, RHBDD3, ARHGEF26-AS1, RSRC2, RBFOX2, DDC, FAAP20, GRHL2-DT, NYAP1,
LOC105371022, C1orf226, RNA5SP378, R3HDM2-DT, WWC3, OXR1, C10orf105, NAXE, ENSG00000259712, THAP11, UBA1, CTB-1I21.1, NFE2, BCL2L12P1, SMAD9, HYMAI, SZRD1, SPNS2, MRAP2, RAD54L, KRT25, ENSG00000280139, LINC02642, TIMM8B, AC005696.1,
ENSG00000253429, YOD1, AC090425.3, CSTB, TRAPPC14, CLIC6, IMPDH2, AL392046.1, PPP2R5A, ENSG00000237249, FAM131B, LIX1L, RNF121, AL050403.2, ZNF701, TMEM14B, ENSG00000258582, HAT1, IDH1, KLHDC9, OSBPL6, ENSG00000250159, NARS2, PITPNM3, ENSG00000258802,
AKAP3, ULK3, MAX, CREG2, ENSG00000250538, ERO1B, PTCH1, AC093620.1, RCOR2, AC019131.1, ZC3H12A, ENSG00000216753, PLAA, NOS3, RAB33B-AS1, LINC01149, MST1L, MINDY4, PITPNM1, ENSG00000230482, PYM1, SMAD3-AS1, BDNF, LINC02950, PASK,
FAM228A, ENSG00000253242, ENSG00000256342, AL592431.2, DPYSL4, CYB5D2, TTC23L, CBX5, ENSG00000256803, SELENOP, RNU6-24P, SSB, CHST9, PARS2, ENSG00000237352, C5orf24, DUTP6, ENSG00000258965, ENSG00000215179, RNA5SP427, AP001775.2, RNU6-92P, FSTL4, EMP2, JMY,
MALL, RBM3, ABTB1, NME1, HLX-AS1, LRIG3, DYRK3, MSH5-SAPCD1, ZNF106, ZRANB2-DT, AP003471.1, PLA2G4C, ENSG00000253536, ENSG00000267552, RPL26, RNVU1-22, ENSG00000272994, EXD2, DGAT2, PCGF5, HYDIN, GPR68, PON1, NCOA3, METTL24,
CSE1L, AC098934.4, TUBB4B, SMURF2, ADPRHL1, DNAJB2, EIF2A, CLK1, FLOT2, POTEF, LINC02569, LINC00971, SLC2A11, CRYBA2, TMEM132A, KCNK1, CMC2, TPBG, APPL2, PRPH, MIR34AHG, AL358334.1, AC133552.5, LOC100287290, ATXN1L,
SLC37A3, NDE1, FBXO41, ENSG00000273804, RAD9A, BCLAF1, TCEA3, BAZ2A, LINC00316, BOLL, METTL13, SSR4P1, HNF1A, AC073314.1, PRIM1, PLB1, C6orf52, DPP6, ENSG00000237978, LINC01607, C3orf80, RNA5SP392, LINC01503, AFG3L2, RPN2,
HADHA, RASIP1, DUS2, TMEM179B, ENSG00000234685, AL355075.2, TIGD4, ABO, MRTFA, TOMM40P4, ZNF503, AP001453.2, L1CAM, ENSG00000270352, KLHL5, C4orf33, AC020659.2, ZFYVE26, ENSG00000279407, RNU6-1282P, PRKG1-AS1, CARNS1, HLTF-AS1, ARFRP1, SRRM2,
ZIM2-AS1, ENSG00000235035, AC002128.1, MATN1-AS1, TRAJ23, CHRNA6, DLG1, CETP, AC018809.2, PDCD6IP, AL354919.2, FGF11, TEX13D, TEX15, MIR3190, BPNT2, ENSG00000234535, AC091179.1, ENSG00000176289, VLDLR-AS1, PRR36, GORAB-AS1, WASF2, IDI1, ENSG00000267396,
AC020928.2, ST6GALNAC6-1, ENSG00000249819, STRIP1, FDFT1, FTCDNL1, TINCR, BABAM1, CCDC28A-AS1, PEX5L, MIR1226, MUC1, EFCAB14, RNA5SP488, TNFAIP1, RNLS, METRNL, SCX, ENSG00000255539, BBOX1, ENSG00000248235, AL355578.1, ZC2HC1A, GOLT1B, RHOBTB1,
ENSG00000281446, ENSG00000283234, CRY1, TTBK1, AP5Z1, ZNF473, PRKAA2, SESTD1, PRPF40A, GTF2IRD1, AC011445.2, ENSG00000253695, SFXN4, ARHGAP33, ZBTB26, EGFLAM-AS4, UPK3A, ENSG00000278966, DUSP12, LINC01362, BICRA, ENSG00000265451, ENSG00000268744, TMPRSS9, EP400,
MPHOSPH8, MUC12, RNVU1-2, AC026202.2, IGHD5-12, CBX4, ATXN7, SYF2, RPL12, LINC01779, ENSG00000229048, AL512598.1, CEP72, NAT8, AL133368.2, AL132711.1, REC114, DNAAF3-AS1, HSD17B3, SNHG7, COL23A1, TMEM14B-DT, LACTB, MRPL57P7, CACNA1G-AS1,
PYURF, ENSG00000239969, ENSG00000259409, RPS27A, AC009948.3, UTP15, RMDN1, AC005154.4, AC016257.1, NOX4, AC016526.2, ABCD3, ENSG00000186152, FGF16, PIGR, CDC42BPB, NLN, HELB, SYS1, YKT6, AKAP1-DT, NOS2, ENSG00000277524, AC092673.1, ZSCAN12,
RPL17P13, ENSG00000204894, SNHG11, SRGAP2, EIF3E, AL731577.2, UGT2B15, SPOP, ZNF665, SMAP2, GPHRB, SFI1, ENSG00000283189, AL450469.1, WDR11-DT, SET, RPL36P1, MT-TV, ENSG00000213082, DPPA2, MIR4726, ENSG00000283251, PHF2, PPP2R2C, PPAT,
AC010761.2, PPFIA3, FMO1, AC008734.2, AC023813.3, AC004771.4, DHX15, CACNG4, P4HA1, DDX43P3, EDDM3B, ZNF689, ZNF674-AS1, WASHC4, NUAK2, TMTC1, SLC12A1, SLC35F6, LRRN1, LPAR5, RBPMS, PIK3C2G, EIF1B, GNL3, ARSD,
MIR4263, STAC, ENSG00000247199, TRIM39, SYNJ2BP-COX16, LINC00485, ENSG00000283065, LINC00607, ENSG00000254966, ENSG00000255104, ENSG00000230201, EDEM2, TIMP4, CYYR1, AC098614.1, LHX6, AC004869.2, SNX30-DT, MYORG, CFAP221, ADAM10, C8orf44, ZNF644, UBE2F, PRR15
